Pathway: HDR through Homologous Recombination (HRR) or Single Strand Annealing (SSA)
Species: Rattus norvegicus
Database: Reactome, Enrichment Map gene sets
Identifier: R-RNO-5693567.1
Note: members projected from human orthologs

Genes (103):
- Rnf8 (ring finger protein 8)
- Palb2 (partner and localizer of BRCA2)
- Slx4 (SLX4 structure-specific endonuclease subunit)
- Tipin (timeless interacting protein)
- Ube2v2 (ubiquitin conjugating enzyme E2 V2)
- Exo1 (exonuclease 1)
- Mdc1 (mediator of DNA damage checkpoint 1)
- Rad9b (RAD9 checkpoint clamp component B)
- Rad52 (RAD52 DNA repair protein)
- Rad50 (RAD50 double strand break repair protein)
- Pold4 (DNA polymerase delta 4, accessory subunit)
- Polh (DNA polymerase eta)
- Clspn (claspin)
- Pole2 (DNA polymerase epsilon 2, accessory subunit)
- Ubb (ubiquitin B)
- Pold2 (DNA polymerase delta 2, accessory subunit)
- Rad1 (RAD1 checkpoint DNA exonuclease)
- Rnf168 (ring finger protein 168)
- Firrm (FIGNL1 interacting regulator of recombination and mitosis)
- Rfc1 (replication factor C subunit 1)
- Tp53bp1 (tumor protein p53 binding protein 1)
- Babam2 (BRISC and BRCA1 A complex member 2)
- Xrcc3 (X-ray repair cross complementing 3)
- Xrcc2 (X-ray repair cross complementing 2)
- Mre11 (MRE11 double strand break repair nuclease)
- Rad17 (RAD17 checkpoint clamp loader component)
- Hist1h2bo (histone cluster 1 H2B family member O)
- Rad51c (RAD51 paralog C)
- Ccna1 (cyclin A1)
- Sumo2 (small ubiquitin-like modifier 2)
- Eme2 (essential meiotic structure-specific endonuclease subunit 2)
- Slx1b (SLX1 homolog B, structure-specific endonuclease subunit)
- Ercc1 (ERCC excision repair 1, endonuclease non-catalytic subunit)
- Abl1 (ABL proto-oncogene 1, non-receptor tyrosine kinase)
- Brip1 (BRCA1 interacting DNA helicase 1)
- Rad51ap1 (RAD51 associated protein 1)
- Ubc (ubiquitin C)
- Atm (ATM serine/threonine kinase)
- Top3a (DNA topoisomerase III alpha)
- H2bc27 (H2B clustered histone 27)
- Rbbp8 (RB binding protein 8, endonuclease)
- Wrn (WRN RecQ like helicase)
- H2ax (H2A.X variant histone)
- H2bc1 (H2B clustered histone 1)
- Polk (DNA polymerase kappa)
- Rfc3 (replication factor C subunit 3)
- Brca1 (BRCA1, DNA repair associated)
- Ppp4c (protein phosphatase 4, catalytic subunit)
- Ppp4r2 (protein phosphatase 4, regulatory subunit 2)
- Nsd2 (nuclear receptor binding SET domain protein 2)
- Herc2 (HECT and RLD domain containing E3 ubiquitin protein ligase 2)
- Rpa1 (replication protein A1)
- Hist1h2bq (histone cluster 1 H2B family member Q)
- Rad51b (RAD51 paralog B)
- Rmi2 (RecQ mediated genome instability 2)
- Rfc5 (replication factor C subunit 5)
- H4c1 (H4 clustered histone 1)
- Blm (BLM RecQ like helicase)
- Kat5 (lysine acetyltransferase 5)
- Ube2i (ubiquitin-conjugating enzyme E2I)
- Brca2 (BRCA2, DNA repair associated)
- Rmi1 (RecQ mediated genome instability 1)
- Nbn (nibrin)
- Ccna2 (cyclin A2)
- Topbp1 (DNA topoisomerase II binding protein 1)
- Rad51 (RAD51 recombinase)
- Hist1h2bc
- Pold1 (DNA polymerase delta 1, catalytic subunit)
- Rps27a (ribosomal protein S27a)
- Hus1 (HUS1 checkpoint clamp component)
- Rpa3 (replication protein A3)
- Uimc1 (ubiquitin interaction motif containing 1)
- Rfc2 (replication factor C subunit 2)
- H2bc12 (H2B clustered histone 12)
- Cdk2 (cyclin dependent kinase 2)
- Gen1 (GEN1 structure-specific endonuclease)
- ENSRNOG00000066901
- Pole3 (DNA polymerase epsilon 3, accessory subunit)
- Dna2 (DNA replication helicase/nuclease 2)
- Eme1 (essential meiotic structure-specific endonuclease 1)
- Mus81 (MUS81 structure-specific endonuclease subunit)
- Rpa2 (replication protein A2)
- Atr (ATR checkpoint kinase)
- Rhno1 (RAD9-HUS1-RAD1 interacting nuclear orphan 1)
- Pias4 (protein inhibitor of activated STAT, 4)
- Bard1 (BRCA1 associated RING domain 1)
- Atrip (ATR interacting protein)
- Fignl1 (fidgetin-like 1)
- Babam1 (BRISC and BRCA1 A complex member 1)
- Spidr (scaffold protein involved in DNA repair)
- Sirt6 (sirtuin 6)
- Brcc3 (BRCA1/BRCA2-containing complex subunit 3)
- Chek1 (checkpoint kinase 1)
- Pcna (proliferating cell nuclear antigen)
- Pold3 (DNA polymerase delta 3, accessory subunit)
- Rad9a (RAD9 checkpoint clamp component A)
- Pole (DNA polymerase epsilon, catalytic subunit)
- Timeless (timeless circadian regulator)
- Ercc4 (ERCC excision repair 4, endonuclease catalytic subunit)
- Pole4 (DNA polymerase epsilon 4, accessory subunit)
- Abraxas1 (abraxas 1, BRCA1 A complex subunit)
- Ubbl1 (ubiquitin B like 1)
- Rfc4 (replication factor C subunit 4)
